Disease: EMILIN-1-related connective tissue disease
Species: Homo sapiens
Database: GenCC gene-disease validity submissions
Identifier: MONDO:0044622

Genes (1):
- EMILIN1 (elastin microfibril interfacer 1): supportive (autosomal dominant, Orphanet) PMID:26462740
